# cAMP-dependent protein kinase complex

Organism: Gallus gallus
Source: Gene Ontology annotations
Aspect: cellular component
Evidence codes: IBA biological aspect of ancestor; IEA electronic annotation

An enzyme complex, composed of regulatory and catalytic subunits, that catalyzes protein phosphorylation. Inactive forms of the enzyme have two regulatory chains and two catalytic chains; activation by cAMP produces two active catalytic monomers and a regulatory dimer.

Genes annotated directly (6):
- PRKAR1A (protein kinase cAMP-dependent type I regulatory subunit alpha): part of, IEA; IBA
- PRKAR2B (protein kinase cAMP-dependent type II regulatory subunit beta): part of, IEA; IBA
- PRKACB (protein kinase cAMP-activated catalytic subunit beta): part of, IBA
- PRKX (protein kinase cAMP-dependent catalytic subunit PRKX): part of, IBA
- PRKAR2A (protein kinase cAMP-dependent type II regulatory subunit alpha): part of, IEA; IBA
- PRKAR1B (protein kinase cAMP-dependent type I regulatory subunit beta): part of, IEA

Identifier: GO:0005952
Synonyms: 3',5' cAMP-dependent protein kinase complex; 3',5'-cAMP-dependent protein kinase complex; adenosine 3',5'-cyclophosphate-dependent protein kinase complex; cyclic AMP-dependent protein kinase complex
Parent terms: is a intracellular protein-containing complex; is a serine/threonine protein kinase complex
